Organism: Homo sapiens
Source: miEAA, NPInter mature

microRNAs (51):
- hsa-miR-1264
- hsa-miR-302c-3p
- hsa-miR-371a-3p
- hsa-miR-196a-3p
- hsa-miR-20a-3p
- hsa-miR-520a-3p
- hsa-miR-302d-3p
- hsa-miR-324-3p
- hsa-miR-3190-5p
- hsa-miR-93-3p
- hsa-miR-144-3p
- hsa-miR-3140-3p
- hsa-miR-526b-3p
- hsa-miR-184
- hsa-miR-487b-3p
- hsa-miR-3161
- hsa-miR-17-3p
- hsa-miR-520d-3p
- hsa-miR-1914-3p
- hsa-miR-520c-3p
- hsa-miR-106a-3p
- hsa-miR-328-3p
- hsa-miR-374b-3p
- hsa-miR-10b-3p
- hsa-miR-186-3p
- hsa-miR-520f-3p
- hsa-miR-372-3p
- hsa-miR-379-3p
- hsa-miR-196b-3p
- hsa-miR-212-5p
- hsa-miR-3666
- hsa-miR-454-3p
- hsa-miR-216a-3p
- hsa-miR-1224-3p
- hsa-miR-302a-3p
- hsa-miR-302b-3p
- hsa-miR-624-3p
- hsa-miR-302e
- hsa-miR-520e-3p
- hsa-miR-520b-3p
- hsa-miR-520d-5p
- hsa-miR-1197
- hsa-miR-106b-3p
- hsa-miR-1270
- hsa-miR-373-3p
- hsa-miR-339-3p
- hsa-miR-3169
- hsa-miR-4274
- hsa-miR-20b-3p
- hsa-miR-519d-3p
- hsa-miR-520a-5p

microRNA set: SRRT
